Organism: Homo sapiens
Source: miEAA, NPInter mature

microRNAs (4):
- hsa-miR-141-3p
- hsa-miR-200a-5p
- hsa-miR-143-3p
- hsa-miR-106b-3p

microRNA set: UQCRQ
